Transcription factor: HNF4A (hepatocyte nuclear factor 4 alpha)
Species: Homo sapiens
Database: ChEA3, Enrichr query co-occurrence library
Content: the 300 genes that most often appear with the factor in gene lists submitted for enrichment analysis

Co-occurring genes (298):
FOS, TINAGL1, VDR, EGR1, STAT3, FZR1, MYC, NCOA3, VIL1, DDC, KRT8, CEBPB, PTP4A3, ALDOB, JUN, STAT1, CEBPA, APOB, DLEC1, PPARG, HMGCS2, VSIG2, HNF1A, BHLHE40, CDKN1A,
ESR1, SGK3, EGFR, RUNX1, SMAD3, DPP4, FOXA2, NR5A2, KLF4, KRT18, TTR, DDR2, NR1H4, PRNP, PCK1, FOXO1, ELF3, APOA1, GRB7, HOOK2, IRF1, POLR2D, PPARA, PIGR, CPNE1,
DNPEP, ETS1, CCND1, AURKB, GDF15, EFNA2, KLF5, MYB, TGM2, FN1, NFKB1, FOXA1, ABCC2, HNF1B, TP53, SOAT2, CDX2, ERBB3, C3, FBF1, IRF8, RXRA, ATF3, IGF1, NR3C1,
HOOK1, ASS1, EPAS1, FBP1, FANCA, PRXL2A, PXDN, CDHR5, APOE, SELENOP, TSPAN8, NDRG1, SLC27A2, AKR1B1, CTDSP2, FABP1, GATA4, ERRFI1, LMNA, CTNNB1, EPHX2, HIF1A, KHSRP, CYP21A2, SOX9,
PKN1, ICAM1, TMPRSS2, S100A10, FOXO3, KRT19, GATA6, F2, SRC, NOTCH1, GATA3, GATA2, GIPC2, PRDM1, SERPINF2, JUND, FGA, CFTR, GJB1, PLPPR3, MELTF, ACTB, MAT1A, KRT7, FOSL2,
NR1I2, ATP1B1, PPARGC1A, THBS1, RELA, FMO4, PKLR, CA2, PPP1R1B, NFE2L2, LGALS3, DUSP12, PROC, SPINK1, STAT5A, TNC, MLXIPL, G6PC1, THRB, A1CF, GPX2, DSP, SDC4, FGG, CEACAM1,
CXXC1, SREBF1, MT-TP, MGLL, EGR2, PAH, KNG1, SERPINE1, EHF, E2F1, PSMA7, MET, COL4A2, CSTB, CLU, ETS2, SELENBP1, PDGFRA, FOXA3, CD44, FGB, RBM47, CEBPD, PAEP, IQGAP2,
FADS1, LEF1, ABCD1, CELSR1, TCF7L2, CHEK2, LRIG1, LGALS4, SGK1, SEMA4G, CLTC, CXCL10, PDZK1, STARD10, CAV1, NANOS2, LRP2, NR5A1, MMP9, SP1, AP1M2, VEGFA, ALDH1A1, ABCA1, CLDN3,
SLC40A1, MITF, PDPK1, CCN2, HSPB1, HKDC1, TNS1, PRKCSH, NUPR1, OSER1, FOSL1, MAPK1, ESRRA, ERBB2, POLR1G, PCBD1, HGD, TFAP2A, HNF4G, CACNA1A, RUNX2, ANXA2, RNF128, KCNH4, SOX4,
CDHR2, NGEF, IRF6, TMT1B, SPARC, HHAT, F5, SPI1, ZBTB16, COL1A1, SOX2, ABCC3, FADS2, NR2F2, FGF1, CDH17, AQP1, HSD17B2, MYLK, EZR, GPD1, FTH1, MECOM, AGXT, POU5F1,
NNMT, SMAD7, NR4A1, ID1, EPS8L3, CLDN2, HSPD1, AMBP, DNMT1, TIMP3, IGFBP3, KLF6, MYRF, PDGFB, TXNIP, MUC13, ANPEP, COL4A1, GATA1, TGFBI, MRTFA, FGFR1, GJB2, SOCS3, DAB2,
BCL3, RAB25, TNFAIP3, FOXQ1, CCL2, ZFP36L1, HHEX, HABP2, JUNB, WT1, NFIL3, SORD, SLC2A2, MAP4K5, GC, ABCB1, LPAR1, FGFR2, SLC67A1, DNAJC22, BCL6, EPHX1, GAPDH
